Disease: Charcot-Marie-Tooth disease axonal type 2CC
Species: Caenorhabditis elegans
Database: Alliance of Genome Resources disease annotations
Description: A Charcot-Marie-Tooth disease type 2 that has material basis in heterozygous mutation in the NEFH gene on chromosome 22q12.
Identifier: DOID:0110180
Synonyms: Charcot-Marie-Tooth neuropathy, type 2CC; CMT2CC
Parent terms: is a Charcot-Marie-Tooth disease type 2; is a autosomal dominant disease
Evidence codes: IEA electronic annotation

Associated genes (1):
- F35A5.1 (Titin-like): implicated via orthology, IEA based on NEFH (Hsa)
